Organism: Mus musculus
Source: TransmiR v3, ChIP-seq

Level 1: binding at a predicted promoter (27):
- mmu-mir-101c
- mmu-mir-130a
- mmu-mir-1843a
- mmu-mir-1967
- mmu-mir-208a
- mmu-mir-26b
- mmu-mir-3074-1
- mmu-mir-3095
- mmu-mir-30c-1
- mmu-mir-30e
- mmu-mir-5119
- mmu-mir-5129
- mmu-mir-5620
- mmu-mir-615
- mmu-mir-6236
- mmu-mir-6344
- mmu-mir-6374
- mmu-mir-6910
- mmu-mir-6926
- mmu-mir-6931
- mmu-mir-6955
- mmu-mir-7019
- mmu-mir-7025
- mmu-mir-7235
- mmu-mir-7237
- mmu-mir-7659
- mmu-mir-8107

Level 2: binding at a promoter supported by high-throughput data (7):
- mmu-mir-7646
- mmu-mir-301a
- mmu-mir-7672
- mmu-mir-7036b
- mmu-mir-1198
- mmu-mir-7070
- mmu-mir-6987

Transcription factor: Pitx1 (paired-like homeodomain transcription factor 1)
